Organism: Homo sapiens
Source: Probes & Drugs

Targets (26):
- HTR1E (5-hydroxytryptamine receptor 1E): agonist; biochemical pActivity 7.3
- FBXO3 (F-box protein 3): biochemical pActivity 4.8
- HTR6 (5-hydroxytryptamine receptor 6): cellular pActivity 8.66
- CYP3A4 (cytochrome P450 family 3 subfamily A member 4): biochemical pActivity 4.7
- KDM4E (lysine demethylase 4E): biochemical pActivity 4.45
- CASP1 (caspase 1): biochemical pActivity 4.5
- ADRA2A (adrenoceptor alpha 2A): cellular pActivity 5.99
- RECQL (RecQ like helicase): biochemical pActivity 4.4
- DRD2 (dopamine receptor D2): agonist; cellular pActivity 6.5
- ALDH1A1 (aldehyde dehydrogenase 1 family member A1): biochemical pActivity 4.5
- KMT2A (lysine methyltransferase 2A): biochemical pActivity 4.6
- HSD17B10 (hydroxysteroid 17-beta dehydrogenase 10): biochemical pActivity 4.5
- ADRA2B (adrenoceptor alpha 2B): cellular pActivity 6.71
- HTR1B (5-hydroxytryptamine receptor 1B): biochemical pActivity 8.72
- LMNA (lamin A/C): biochemical pActivity 6.4
- HPGD (15-hydroxyprostaglandin dehydrogenase): biochemical pActivity 4.45
- HTR2A (5-hydroxytryptamine receptor 2A): agonist; biochemical pActivity 8.5; cellular pActivity 8.93
- MAPT (microtubule associated protein tau): biochemical pActivity 4.9
- DRD1 (dopamine receptor D1): cellular pActivity 5.38
- DRD3 (dopamine receptor D3): cellular pActivity 6.48
- ADRA1A (adrenoceptor alpha 1A): agonist
- HTR2C (5-hydroxytryptamine receptor 2C): cellular pActivity 7.82
- CASP7 (caspase 7): biochemical pActivity 4.5
- HTR1A (5-hydroxytryptamine receptor 1A): cellular pActivity 8.21
- MEN1 (menin 1): biochemical pActivity 4.6
- HTR2B (5-hydroxytryptamine receptor 2B): cellular pActivity 8.48

Compound: ergometrine
